RAP1B (Homo sapiens): relations recorded in MSigDB transcription factor motif sets

RAP1B has its expression controlled by FOXO4; GATA1; LEF1; LMO2; TP53.